DELGOCITINIB
Homo sapiens, DGIdb

Targets (5):
- JAK1 (Janus kinase 1): inhibitor; ChEMBL, GuideToPharmacology
- JAK2 (Janus kinase 2): inhibitor; ChEMBL, GuideToPharmacology
- JAK3 (Janus kinase 3): inhibitor; ChEMBL, GuideToPharmacology
- PTK2B (protein tyrosine kinase 2 beta): TTD
- TYK2 (tyrosine kinase 2): inhibitor; ChEMBL, GuideToPharmacology
